Organism: Rattus norvegicus
Source: Gene Ontology annotations
Aspect: biological process
Evidence codes: ISO sequence orthology

Genes annotated directly (1):
- Ar (androgen receptor): acts upstream of or within, ISO

GO term: prostate induction
The close range interaction of the urogenital sinus mesenchyme and the urogenital sinus epithelium that causes the cells of the urogenital sinus epithelium to change their fates and specify the development of the prostate gland.
Identifier: GO:0060514
Parent terms: is a organ induction; is a regulation of prostatic bud formation; is a positive regulation of morphogenesis of an epithelium; is a positive regulation of reproductive process
Regulates: positively regulates prostate field specification
